Gene set: regulation of MAP kinase activity (GO:0043405)
Species: Drosophila melanogaster
Database: FlyEnrichr library GO Biological Process GeneRIF
Set type: genes linked to the term through PubMed papers that mention both

Genes (26):
- scaf (scarface)
- dpp (decapentaplegic)
- ban
- poe (purity of essence)
- N (Notch)
- Hsp83 (Heat shock protein 83)
- Mmp1 (Matrix metalloproteinase 1)
- vg (vestigial)
- rl (rolled)
- Stat92E (Signal-transducer and activator of transcription protein at 92E)
- Usp47 (Ubiquitin specific protease 47)
- Rab11 (Rab11)
- Jarid2 (Jumonji, AT rich interactive domain 2)
- yki (yorkie)
- Egfr (Epidermal growth factor receptor)
- hop (hopscotch)
- Rox8 (Rox8)
- CG12744 (uncharacterized protein)
- sd (scalloped)
- tsr (twinstar)
- Marf (Mitochondrial assembly regulatory factor)
- bsk (basket)
- p38a (p38a MAP kinase)
- E(spl)m8-HLH (Enhancer of split m8, helix-loop-helix)
- 192347
- Opa1 (Optic atrophy 1)
